FIG4 (Saccharomyces cerevisiae): relations recorded in curated interaction databases

FIG4 interacts with CCR4 (BioGRID) [PMID 29158339]; NAB2 (BioGRID) [PMID 19840948]; SSA1 (IntAct) [PMID 19536198]; SSA2 (IntAct) [PMID 19536198]; VAC14 (IntAct/BioGRID) [PMID 10900456, 12062051, 14528018, 16429126, 16554755, 18653468 and 2 more].
FIG4 is in a complex with VAC14 (IntAct) [PMID 14681455, 24323921].